Relations of Homo sapiens PGGT1B in curated interaction databases, through Pathway Commons

PGGT1B interacts with AKTIP (BioGRID) [PMID 26186194, 33961781]; AMMECR1L (IntAct/BioGRID) [PMID 26186194, 28514442, 33961781]; CBL (BioGRID) [PMID 36470425]; CDC42 (IntAct/BioGRID/HPRD) [PMID 15451670, 31980649]; DDX39A (BioGRID) [PMID 32393512]; EHD1 (BioGRID) [PMID 22863883]; FNTA (IntAct/BioGRID) [PMID 24981860, 32296183, 33961781]; FNTB (BioGRID) [PMID 24981860]; GNG2 (HPRD) [PMID 15451670]; HEYL (IntAct/BioGRID) [PMID 26186194, 28514442, 33961781]; KRAS (HPRD) [PMID 15451670]; PDE12 (BioGRID) [PMID 22863883]; PTAR1 (BioGRID) [PMID 35831314]; RAB20 (BioGRID) [PMID 33961781]; RAB2B (BioGRID) [PMID 33961781]; RHOB (HPRD) [PMID 7713879]; RIOX2 (BioGRID) [PMID 24981860]; RRAS2 (HPRD) [PMID 15451670]; SRGAP3 (IntAct/BioGRID) [PMID 26186194, 28514442, 33961781]; STAT6 (BioGRID) [PMID 22863883]; TRIM67 (BioGRID) [PMID 36215168]; TSKS (IntAct/BioGRID) [PMID 28514442, 33961781]; UBA6 (BioGRID) [PMID 22863883].
PGGT1B is in a complex with FNTA (IntAct) [PMID 14681455].